NADP+ binding
Candidozyma auris, Gene Ontology annotations

Binding to the oxidized form, NADP+, of nicotinamide-adenine dinucleotide phosphate, a coenzyme involved in many redox and biosynthetic reactions.

Identifier: GO:0070401
Synonyms: NADP (oxidized) binding; oxidized NADP binding; oxidized nicotinamide adenine dinucleotide phosphate binding
Parent terms: is a anion binding; is a NADP binding
Aspect: molecular function
Evidence codes: IEA electronic annotation

Genes annotated directly (1):
- B9J08_002303: enables, IEA
